Organism: Macaca mulatta
Source: Gene Ontology annotations
Aspect: biological process
Evidence codes: IEA electronic annotation

Genes annotated directly: involved in, IEA (9):
EDNRA, FYN, PPCS, CDC42, ZNHIT1, WWTR1, EDN1, NOX4, YAP1

Further genes annotated to more specific terms (56):
- KCNJ2 (potassium inwardly rectifying channel subfamily J member 2)
- SGCD (sarcoglycan delta)
- GATA6 (GATA binding protein 6)
- ATP1B1 (ATPase Na+/K+ transporting subunit beta 1)
- SCN5A (sodium voltage-gated channel alpha subunit 5)
- ANK2 (ankyrin 2)
- GRK2 (G protein-coupled receptor kinase 2)
- F6ZX97
- SCN2B (sodium voltage-gated channel beta subunit 2)
- KCNJ8 (potassium inwardly rectifying channel subfamily J member 8)
- TNNC1 (troponin C1, slow skeletal and cardiac type)
- CACNA2D1 (calcium voltage-gated channel auxiliary subunit alpha2delta 1)
- PKP2 (plakophilin 2)
- KCNE5 (potassium voltage-gated channel subfamily E regulatory subunit 5)
- SCN4B (sodium voltage-gated channel beta subunit 4)
- TNNI1 (troponin I1, slow skeletal type)
- CACNB2 (calcium voltage-gated channel auxiliary subunit beta 2)
- CACNA1C (calcium voltage-gated channel subunit alpha1 C)
- SCN1B (sodium voltage-gated channel beta subunit 1)
- KCNQ1 (potassium voltage-gated channel subfamily Q member 1)
- RYR2 (ryanodine receptor 2)
- MYL7 (myosin light chain 7)
- KCNH2 (potassium voltage-gated channel subfamily H member 2)
- TNNT2 (troponin T2, cardiac type)
- TTN (titin)
- C9H10orf71 (chromosome 9 C10orf71 homolog)
- GSN (gelsolin)
- SCN3B (sodium voltage-gated channel beta subunit 3)
- SGCG (sarcoglycan gamma)
- GPX1 (glutathione peroxidase 1)
- DLG1 (discs large MAGUK scaffold protein 1)
- RAMP3 (receptor activity modifying protein 3)
- MYL3 (myosin light chain 3)
- CSRP3 (cysteine and glycine rich protein 3)
- TPM1 (tropomyosin 1)
- MYL4 (myosin light chain 4)
- CASQ2 (calsequestrin 2)
- KCNJ5 (potassium inwardly rectifying channel subfamily J member 5)
- TNNI2 (troponin I2, fast skeletal type)
- MRPS6 (mitochondrial ribosomal protein S6)
- SGCZ (sarcoglycan zeta)
- DMD (dystrophin)
- MYH6 (myosin heavy chain 6)
- DNM1L (dynamin 1 like)
- GPD1L (glycerol-3-phosphate dehydrogenase 1 like)
- PIK3CA (phosphatidylinositol-4,5-bisphosphate 3-kinase catalytic subunit alpha)
- ACTC1 (actin alpha cardiac muscle 1)
- KCNE4 (potassium voltage-gated channel subfamily E regulatory subunit 4)
- SCN1A (sodium voltage-gated channel alpha subunit 1)
- KCNA5 (potassium voltage-gated channel subfamily A member 5)
- MYH13 (myosin heavy chain 13)
- MYL2 (myosin light chain 2)
- KCNE3 (potassium voltage-gated channel subfamily E regulatory subunit 3)
- CACNA1D (calcium voltage-gated channel subunit alpha1 D)
- SOD1 (superoxide dismutase 1)
- RANGRF (RAN guanine nucleotide release factor)

GO term: heart process
A circulatory system process carried out by the heart. The heart is a hollow, muscular organ, which, by contracting rhythmically, keeps up the circulation of the blood. The heart is a hollow, muscular organ, which, by contracting rhythmically, keeps up the circulation of the blood.
Identifier: GO:0003015
Parent terms: is a circulatory system process
Child terms with annotated genes: heart contraction (55); G protein-coupled receptor signaling pathway involved in heart process (1)
